# kinetochore adaptor activity

Organism: Danio rerio
Source: Gene Ontology annotations
Aspect: molecular function
Evidence codes: ISS sequence or structural similarity

The binding activity of a protein that brings the kinetochore and another molecule into contact, permitting those molecules to function in a coordinated way.

Genes annotated directly (1):
- ndc80 (NDC80 kinetochore complex component): enables, ISS

Identifier: GO:0140483
Parent terms: is a protein-macromolecule adaptor activity
